OMIM Gene-Disease Associations
Organism: Homo sapiens
Source: Harmonizome
Disease- or phenotype-causing gene mutations for heritable human diseases or phenotypes curated from biomedical publications

DST (epidermolysis bullosa simplex, sutosomal recessive 2)
ITGA2B, ITGB3 (bleeding disorder, platelet-type, 16, autosomal dominant)
CASP8 ({lung cancer, protection against})
NPCA2 ({nasopharyngeal carcinoma, susceptibility to, 2})
EFHC1 ({epilepsy, juvenile absence, susceptibility to, 1})
C1GALT1C1 (tn polyagglutination syndrome, somatic)
GJB3 (deafness, digenic, gjb2/gjb3)
FBN1 (ectopia lentis, familial)
SM1 ({schistosoma mansoni infection, susceptibility/resistance to})
MGR5 ({migraine with or without aura, susceptibility to, 5})
PFFE1 ({plasmodium falciparum fever episodes qtl1})
SLC5A7 (neuronopathy, distal hereditary motor, type viia)
AKT2 (diabetes mellitus, type ii)
WFS1 (deafness, autosomal dominant 6/14/38)
HDLCQ4 ([high density lipoprotein cholesterol level qtl 4])
LMNA (emery-dreifuss muscular dystrophy 2, ad)
MPV17 (mitochondrial dna depletion syndrome 6 (hepatocerebral type))
HLA-DQA1, HLA-DQB1 ({celiac disease, susceptibility to})
AP4M1 (spastic paraplegia 50, autosomal recessive)
THOC6 (microcephaly, mental retardation, and distinctive facies, with cardiac and genitourinary malformations)
GPR179 (night blindness, congenital stationary (complete), 1e, autosomal recessive)
SCN4A (paramyotonia congenita)
TAL1 (leukemia-1, t-cell acute lymphocytic)
LHCGR (leydig cell hypoplasia with pseudohermaphroditism)
ADD1 ({hypertension, essential, salt-sensitive})
DCHS1 (van maldergem syndrome 1)
UQCRC2 (mitochondrial complex iii deficiency, nuclear type 5)
ACR (?male infertility due to acrosin deficiency)
WDR35 (cranioectodermal dysplasia 2)
MLH1, MSH2, MSH6, PMS2 (mismatch repair cancer syndrome)
